Transcription factor: PHF20 (PHD finger protein 20)
Species: Homo sapiens
Database: ChEA3 tissue library, innate immunity
Content: genes co-expressed with the factor in samples of this tissue

Co-expressed genes (300):
ZNF614, CNBP, ZNF106, ABHD18, PTCD3, CNST, WRN, PSTK, KLHL8, GAPVD1, CDC5L, EMSY, LNX2, NBPF20, KLHL12, CEP295, AQR, SP3, ZNF81, PIP4K2A, CTD-2623N2.3, G2E3, C1orf87, DNAJC16, TRMT61B,
RAB33B, PHF20L1, ELP4, ELP1, AQP11, LUZP1, MKLN1, NIPBL, ATE1, AASDH, MYO9A, ZFP91, NBPF12, KIAA0232, ZCCHC9, TMF1, ARB2A, USP37, NAA35, ZNF184, XPC, NMT2, NCOR1, UBXN4, UBE3B,
NEMF, UTP25, GLMN, ZFAND4, SPATA7, PEBP1P3, DTD2, ANGPT2, ALDH9A1, DHX57, THUMPD1, PRMT9, EDEM3, PRMT3, RP11-809N15.3, PLG, FAM217B, AP1AR, EIF4EBP2, HMGN4, MLLT10, SCAF11, TLK1, CNTRL, DNAJB14,
SF3B1, LMAN2L, RBL2, NKIRAS1, BAG4, TMEM50B, MKRN2, PTP4A2, ZNF439, TUBGCP4, HIPK1, ICE2, C4BPA, STXBP4, RP11-216M21.1, PEX1, RPRD2, CEBPZ, ZZZ3, CDH12P2, SAR1B, MTM1, PGBD2, CTD-2331H12.8, RIPOR2,
BRWD1, PIKFYVE, CTB-50E14.5, PPFIA1, SLC30A6, VPS35, JMJD1C, BHMT, ARL14EP, RNGTT, BCLAF1, CCPG1, BTBD8, NBPF19, APAF1, FAM185A, DCAF10, FIP1L1, FAM114A2, HEATR5B, PIBF1, SPTLC1, CASP8AP2, PRR4, TMEM184C,
RP11-432M8.5, GNB5, NEK9, TACC1, RP11-432M8.2, ANKHD1, PLEKHG7, DBR1, OXR1, BMS1P4, INTS10, TASOR, CLPX, TTC8, NOL8, SKP1, KRABD4, TRIM16, IHO1, TRAPPC11, EEF1AKMT1, LCORL, ANKRD44, GIGYF2, C9orf78,
L3HYPDH, ABCD3, MTDH, COG6, AMD1P4, API5, LRRC58, GPATCH8, FRYL, FBXW2, ARL17A, KPNA6, RP1-274L7.4, CNTNAP5, BNIP2, POLK, AMN1, NAE1, ACAP2, SNX13, MEGF9, TBCK, RAB3GAP2, CA5B, NEK1,
UBE4A, RP11-428G5.7, GGPS1, PDS5A, STK17B, RALBP1, MANEA, SGSM1, SPICE1, ZNF548, ZFAND5, ASCC1, MAPDA, MYCBP2, LAX1, VHL, LINC00680, NARS2, TMEM192, MAN1A2, RP11-254B13.4, DTWD1, XRN2, RBBP4, TBCCD1,
SETD2, ZNF763, SC5D, HMG20A, ZNF16, DDX18, DNAJA3, CCT8, MSH3, THRAP3, USP45, CTR9, ZNF182, BMS1, TPI1P2, RP11-244H3.4, CCNG1, AC024560.3, SNRK, UBR2, TUBGCP3, LEO1, GIT2, GLE1, GSTCD,
DDX50, SLMAP, USP49, MTPN, PTAR1, ANKRD17, WDCP, UBR3, APPBP2, CCDC66, TTC17, CSPP1, KLHL18, RP11-432B6.3, HELZ, ZNF844, CHD1, TUBGCP5, HOOK3, CEP104, CNOT8, TULP4, ZFR, DIS3L, IQCN,
NBPF1, NBAS, NBPF10, ZNF354A, POLR2B, SOS2, AGTPBP1, LONP2, GGNBP2, FERP1, C8orf44-SGK3, LINC01347, CCDC91, ATG2B, ZNF561, NIN, TMEM116, SSBP2, TRHDE, RNF14, RCOR3, FAM120B, PPP1R12A, PIK3C2A, USP3,
CCN6, ZNF876P, NBPF11, UHRF2, RPL15, USP48, ZNF823, RP11-805L22.2, MBNL2, SASS6, GMCL1, DDX5, PHF3, ZNF791, RB1CC1, LRRC37A9P, SSH2, G3BP1, GCC2, AOPEP, IGKJ2, DDX19A, SMCHD1, MTREX, ZC3H14
